# adult olfactory receptor neuron Or19

Organism: Drosophila melanogaster
Source: Alliance of Genome Resources curated wild-type expression

Adult olfactory receptor neuron (ORN) that expresses Or19a and Or19b (Benton et al., 2025). Its dendrite transduces signals from antennal intermediate sensillum ai3 and it responds to terpenes (Benton et al., 2025). It innervates the antennal lobe glomerulus DC1 bilaterally, fasciculating with the antennal lobe commissure (Kaur et al., 2019). It develops from an Nba precursor (Benton et al., 2025). There are around 20 of these cells on each side (Grabe et al., 2016; Benton et al., 2025).

Genes expressed here (4):
- amos (absent MD neurons and olfactory sensilla): (adult stage, in situ reporter) PMID:31681838
- Or19a (Odorant receptor 19a): (adult stage, in situ reporter) PMID:16139209; (adult stage, in situ reporter) PMID:16139208; 1 more
- Or19b (Odorant receptor 19b): (adult stage, RNA in situ) PMID:16139208; (adult stage, in situ reporter); 1 more
- rn (rotund): (adult stage, in situ reporter) PMID:24268416

Identifier: FBbt:00067018
Synonyms: adult ORN Or19; odorant receptor neuron Or19; ORN (Or19a/b); ORN ai3A; ORN_DC1
Parent terms: is a antennal olfactory receptor neuron of intermediate sensillum; is a bilateral antennal lobe receptor neuron
